Phenotype: protein/peptide accumulation: decreased rate
Species: Saccharomyces cerevisiae S288C
Database: Saccharomyces Genome Database phenotype annotations
Description: Abundance of a specified peptide/protein; production to a certain level.

Genes whose perturbation gives this phenotype (2):
- UFD2 (ubiquitin-ubiquitin ligase UFD2): null, classical genetics PMID:27226596
- SOP4 (Sop4p): null, classical genetics, Decreased rate of incorporation of 35S-Met/Cys PMID:31956032
